GO term: FAD binding
Species: Gallus gallus
Database: Gene Ontology annotations
Description: Binding to the oxidized form, FAD, of flavin-adenine dinucleotide, the coenzyme or the prosthetic group of various flavoprotein oxidoreductase enzymes.
Identifier: GO:0071949
Synonyms: oxidized flavin adenine dinucleotide binding; oxidized flavine-adenine dinucleotide binding
Parent terms: is a flavin adenine dinucleotide binding
Aspect: molecular function
Evidence codes: IBA biological aspect of ancestor; IEA electronic annotation; ISS sequence or structural similarity

Genes annotated directly (3):
- AIFM1 (apoptosis inducing factor, mitochondria associated 1): enables, IBA; IEA
- CRY2 (cryptochrome circadian regulator 2): enables, IBA; IEA; ISS
- MMACHC (methylmalonic aciduria (cobalamin deficiency) cblC type, with homocystinuria): enables, IBA; IEA; ISS

Genes annotated directly: enables, IBA (6):
CRY1, CYB5R2, LOC395100, PRODH, PRODH2, SQOR

Genes annotated directly: enables, IEA (27):
ACOX1 ACOX2 ACOX3 AGPS AOX1 AOX2 COQ6 D2HGDH DAO DHCR24 ERO1A ERO1B KMO LDHD LOC770996 MICAL1 MICAL2 MICAL3 MTRR NDOR1 NQO2 PCYOX1 QSOX1 SQLE STEAP3
STEAP4 XDH
